Disease: autosomal dominant intellectual developmental disorder 46
Species: Xenopus tropicalis
Database: Alliance of Genome Resources disease annotations
Description: An autosomal dominant intellectual developmental disorder that has material basis in heterozygous mutation in the KCNQ5 gene on chromosome 6q14.
Identifier: DOID:0080237
Synonyms: autosomal dominant mental retardation 46; INTELLECTUAL DISABILITY, AUTOSOMAL DOMINANT 46; KCNQ5-RELATED CONDITION; MRD46
Parent terms: is a autosomal dominant intellectual developmental disorder
Evidence codes: IEA electronic annotation

Associated genes (1):
- kcnq5 (potassium channel, voltage gated KQT-like subfamily Q, member 5): implicated via orthology, IEA based on KCNQ5 (Hsa)
